Organism: Saccharomyces cerevisiae S288C
Source: Saccharomyces Genome Database phenotype annotations

Genes whose perturbation gives this phenotype (2):
- UBP6 (ubiquitin-specific protease UBP6): null, classical genetics, decreased levels of free ubiquitin in cells treated with AZC, a toxic analogue of proline PMID:31640922
- MSN2 (stress-responsive transcriptional activator MSN2): overexpression, classical genetics, decreased levels of free ubiquitin in cells treated with AZC, a toxic analogue of proline PMID:31640922

Phenotype: protein/peptide accumulation: decreased ((S)-azetidine-2-carboxylic acid)
Parent terms: is a protein/peptide accumulation: decreased
